GO term: behavioral response to starvation
Species: Homo sapiens
Database: Gene Ontology annotations
Description: Any process that results in a change in the behavior of an organism as a result of deprivation of nourishment.
Identifier: GO:0042595
Synonyms: behavioural response to starvation
Parent terms: is a response to starvation
Aspect: biological process
Evidence codes: IBA biological aspect of ancestor

Genes annotated directly (1):
- GALP (galanin like peptide): involved in, IBA
